Organism: Homo sapiens
Source: Harmonizome dataset Allen Brain Atlas Prenatal Human Brain Tissue Gene Expression Profiles
Set type: tissue
Association: gene-tissue associations by differential expression of gene across tissues
Measurement: gene expression by microarray

High expression (743):
FAM184A, TBX21, MTMR4, YPEL5, RIOX1, HTR1A, CPVL, FERRY3, HDGFL3, WASF1, CHML, ZNF440, RAD51AP2, PTGS2, CLINT1, HCRTR2, C11orf58, MACROD2, TCL1B, MAP10, UGP2, YPEL2, ESCO1, SACK1B, CILK1,
ZNF780A, ARSK, ARMCX5, SRPK1, FGF10, GPM6A, BICRAL, CYP26A1, TTC39C, TMEM70, USP6NL, PALS2, PDX1, SGIP1, FCHO2, ARL17A, IDO2, ORMDL1, ECHDC1, COL26A1, SEC24A, CARD10, GCG, TRMT9B, CLRN2,
VPS37A, TTC33, SLC5A8, RWDD2A, NCAPG, ZNF177, DDX46, COMMD2, CTTNBP2, SYCP3, SYCP2L, HAS3, RB1CC1, ZCCHC7, PAK1IP1, MAP3K14, STYX, NRCAM, FAM221A, LEMD3, NFYA, CHPT1, AKAP7, TMEM135, PSMD14,
KLHDC2, CTDSPL2, ARG1, SCRN3, DMAC1, CREBZF, RINT1, RLIG1, FTCDNL1, NUDCD1, CNTNAP3P2, IL24, MARCHF3, HELQ, OPHN1, ITGB3, DCK, FBXW7, UBE2D1, ZNF248, DLG1, DNAJC2, INIP, PTRH2, ZNF10,
UCHL5, IREB2, STRN3, DPY19L2P3, EDEM3, SIMC1, TRMT1L, PEX3, CSNK1A1L, PRPF39, PIBF1, ZNF439, GOPC, ZNF41, CCDC154, ZNF227, TOP1P2, FMN2, TCHH, ZSCAN31, LRPPRC, DOCK4, FAP, EPM2A, MTREX,
NAA30, SEMA3C, CSGALNACT1, LOC100132147, IFT20, CLDN17, PAPOLG, REDIC1, NMNAT3, TYW5, TBC1D23, ST18, NCKIPSD, ZNF233, SAMTOR, ZNF26, EIF5, C8orf34, TSEN15, EFCAB7, LRCH1, ATXN7L1, ASNSD1, PPP2R3C, HSPA12A,
ORC4, TOX, KCTD12, CEP78, CCDC91, GNL3, EIF2A, DIMT1, CPLANE1, TAS2R7, HACL1, GPR22, CDKN2AIP, PEX1, SCN3A, SPAST, IFT88, GNPNAT1, GADL1, ZRANB2, POGLUT1, STX7, HNRNPR, ZNF155, RPS3A,
PCDHA8, EFNA1, UTP15, MMP1, SEPTIN14, TMEM168, FGF18, ZXDA, LMO7, TMPRSS13, GPR173, LOC100131785, SPDYE5, ALKAL1, MGC12916, PDE8B, ANKRD49, ZNF251, FANCE, ATRNL1, ARFGAP1, NCAM1, PPP1R1B, CARMIL1, TGM6,
PIK3C2G, TM4SF4, TMEM178A, GPR37, TMEM170B, LRP1B, AFG2B, HIVEP1, EED, NEMF, OR6C75, COMMD3, IL23A, CHAC2, HSPA9, LGALSL, MLIP, ZMIZ1, CNIH3, SENP6, EGFEM1P, NR4A2, TMPRSS15, ZNF800, CSPP1,
LRRC37B, CNTNAP3, SLC26A4, SOCS6, COL12A1, FANCL, NR1H4, ZNF555, LRIF1, CLDN12, GOLGA5, CDC40, MICAL2, ZNF138, SLCO5A1, NSUN6, IQCF3, FAM204A, YAE1, FAM218A, FAM53A, LYRM7, CAMSAP2, GOLPH3, RCVRN,
ZNF682, F2RL3, ZFP1, SOWAHB, VSTM5, DSG1, MPHOSPH10, SUB1, SATB1, ANKAR, MUCL1, KRABD4, RIOK2, MEGF11, RAPH1, TINAG, CUL3, TTLL7, GRK4, GTPBP10, ZBED8L, STUM, TEX10, CYB5R4, TTLL11,
IQCB1, OTUD4, KRTAP10-5, SLC22A5, ERCC8, SCG3, CFHR5, PPP4R3B, LINS1, USP32P2, ST8SIA4, SAG, TEX12, SULF1, RPGRIP1L, CHTF8, CRISP1, LINC01465, PLEKHA5, CEBPZ, EFHB, C20orf96, PDZD2, PARD6B, ST7-OT3,
MED13L, CHIC1, MYNN, RBM45, LSMEM1, ZNF596, AGXT2, HS3ST3B1, OR1L4, NBPF1, WAC-AS1, ERO1A, ZNF415, USP15, VNN2, RAP2B, RELCH, BIN3-IT1, EFCAB13, TRMT2A, NUAK1, TRIL, TEX11, TUBD1, TM6SF1,
UTS2, SCAND3, KIAA0825, TLE4, ARL6IP5, ALG6, INKA1, FBXO28, ZNF280A, UBA2, FHIP2A, COPG1, ISLR2, NDUFAF5, SUPT7L, MFHAS1, ATG16L1, TXNL4B, CRY1, ADAMTS14, KMT2E, ATG5, ARHGAP15, HBS1L, FZD4,
FLJ42393, COMMD6, PPP1R12A, ADTRP, ZNF229, CCSER2, MORC3, FRA10AC1, CFAP97, CADM4, CCNL2, LINC02877, OSBPL10, DMTF1, DPY19L2, PSIP1, CD47, FUBP1, TRPC5OS, ITSN1, CEP76, PAQR7, CCR2, MROH2A, COLGALT2,
DHX36, ST6GALNAC3, SLITRK1, ZDHHC5, UAP1, FAT4, DKFZP586I1420, PCMTD2, MAPKAPK5-AS1, OR8U3, CAPRIN1, SREK1IP1, OR2T8, GALNT6, STK38L, ZFY, ZNF507, ARHGAP44, RCAN1, OSCAR, CCAR1, SLC37A3, LOC388692, PCYOX1L, TRIM36,
EPHA7, VEZT, OR8I2, NPR3, FAM13A-AS1, SMPD5, OSTM1, SLC26A4-AS1, CLDN1, LINC00654, PAIP1, HECTD2, CALML6, GALNT14, DAZ1, HERC3, SRSF11, PUS7L, ZNF404, ASF1A, HPS3, TMEM256, ZNF546, SARS2, IKZF2,
AADAC, ANKRD13C, RAP2A, MCTP1, DKK1, HS3ST4, ZNF540, ZNF382, DNTTIP2, CD1D, MAPKAPK5, SNAI2, UBXN4, FSCN2, SERTM1, WDR89, BCL10, KRT1, RIPPLY2, GABPB1-IT1, VMP1, FCN1, UBXN2B, KCNN2, VPS50,
ERLEC1, ARHGAP6, HSF2, PDE1A, MED31, ACBD3, TMEM192, ZNF649, KLK4, SLF1, PRICKLE2, NEAT1, BRD8, PART1, ZNF461, DAP, KRTAP3-2, ZNF879, GPRIN3, ZFP69, MRPS28, ABHD10, SCNN1G, GHRH, BMI1,
UBE3D, TM9SF3, LARP1B, ZFC3H1, UBE2B, ZNF77, ZFP30, ZSCAN12P1, PYROXD1, NUFIP1, SLFN12L, BACE2, TXLNGY, EFR3A, SVBP, SLC17A8, ZNF781, TUBB1, NLRP6, LOC340085, TAS2R30, HPSE2, CSNK1A1, TMEM74, DDX20,
SLIT3, ABCA2, DSEL, ZNF433, TFAMP1, FSAF1, USP31, SLC17A3, G2E3, TRAPPC8, COPS2, SMIM11, ZBED2, LOC100132240, GNPDA2, PPP4R1L, RNASE10, CCDC78, ELOVL5, ACTA1, STT3B, COL19A1, CRYM, RLF, LMO7DN,
ITLN2, KHDC3L, SHLD2, GPAM, LRRC40, PRDM10, OR4C11, LINC00342, AGAP11, CSNK1G3, CSTF2T, PBX1, FABP6, ZNF436, OVGP1, P3H3, IVNS1ABP, TP53I11, CIDEA, GNB5, RAD50, ZFP28, SYDE1, INTS6, SUGT1P3,
NAV3, TEX46, TASOR2, HCFC2, VWA5B2, AP4E1, BCAT1, MTA2, XAB2, ZNF639, PLCL2, LIMD2, GRIK2, CYTIP, TSHZ3, KDM6A, GPD1L, SMC6, RBPJ, ZNF684, VRK1, METTL24, KIAA1586, DAAM1, ZNF284,
LIMCH1, RPL23, AGAP4, B3GNT2, PREX2, GRIK3, LINC01312, CCDC126, PNMT, TMCO2, SLC2A14, BICD2, FAM24B, ZNF793, AMFR, VNN1, TG, ANKRD36C, DUSP28, HSFY1, BRINP2, SPSB1, USF3, PGC, PPP2R3A,
VPS13C, DPPA3P2, MIR124-1HG, DUOXA2, AMMECR1L, ZNF571, SLK, SH3GL2, LYSMD3, ANKRD36BP1, LRRC4, PHACTR3, HTR2B, POLG2, VLDLR, DHX29, PAGE2B, ARHGEF33, LNX1, AAK1, LINC01551, COL15A1, PFDN4, TMEM51-AS1, ZNF569,
LIPE, SEC31A, TTTY6B, ZNHIT3, EXOC8, DUSP19, NXPH3, MLH3, CPSF4L, ARHGAP39, CERS6, DUOX1, SEH1L, CFHR4, ZNF883, MARK1, SLC35F2, GLCE, NUP54, ZNF829, LOC643923, PSMA6, LOC100130700, TBCEL, ZBTB8A,
NIN, FOXA2, LMO3, ART3, TIMM10B, G3BP2, NR2C2AP, TARDBP, PDE4D, ZBED4, TSG101, HMGCLL1, COQ3, GGTLC1, ACAP3, GYS2, GDF2, VENTX, FAM81A, SOCS2, MORN3, CLDN23, UTP25, ARHGAP8, FKBP7,
ADGRD2, REV1, ZNF547, ZNF222, CEP170, SLU7, LOC256374, CWC27, MIMS1, ADAMTSL1, CTR9, MARCHF7, ANKRD31, SNX25, SOHLH2, BOD1L1, FAM181B, NEBL, LOC647030, AXIN1, OTUD6B, SIGLEC9, MAP4K5, KIF7, EIF3J,
KIF27, ZCWPW2, RMND5A, FBXO30, ZNF558, ANKRD36BP2, LZTS1, ZNF268, LIPN, HECA, RHEX, PPM1E, HLTF, XDH, CANT1, KRT5, CAPS, NOL10, TNIK, GOLT1B, RRAS2, TTLL10, CHST1, HBE1, C10orf88,
ARID4A, SERPINE3, USP25, AP1AR, GORAB, CD8A, ZBED5, NAA15, ASH1L, ZRANB1, CLIC2, SPHK1, FASTKD1, KCNE1, ITK, REM2, ITPK1, CFAP47

Low expression (381):
LOC100129034, TXNL4A, B3GNT9, TNFSF12, TSPAN11, ATG7, PEF1, ING5, LGALS7B, RPS6KA4, BHLHE23, AP5S1, USP18, RHOQ, NEK6, CIMIP2A, PARVA, CRYAA, RAX2, BBX, MRPL23, AKR7A2, APOOL, CUTA, PEX26,
NPB, PCED1B, CCDC187, RAC1, PRDX1, CENPO, PCBP3, RTL8C, CLN8, IPO9, UBE2G2, DBNDD2, ROBO3, GAREM2, RIOX2, PFDN6, ETFB, KIRREL3-AS3, SNTA1, IER2, TBC1D5, CLYBL, PIGW, TIMM50, EEF2K,
PARK7, KCNQ2, CUEDC1, EIF3J-DT, KPNA6, PRKCD, PEPD, AEBP1, KPNB1, PGAM1, SLC37A2, EFNA4, DNAAF10, ITGB4, NUDT16, MLEC, SHROOM1, NDUFAF3, CCDC8, ZNF275, RXRA, ARSA, PYGM, FKBP2, PAAF1,
TNRC6B, IL17REL, RGMB, WIPF2, LMF1, RTL8A, GJB2, PMVK, PEX11A, NDUFA8, LRTOMT, HSD17B3, LAMTOR5, AGA, C1orf94, SCARF2, JAK1, UBE2S, TPI1P2, FOXJ1, TMEM147, FOXO1, GPX2, SNX33, REEP2,
TPCN1, PCCB, RABGGTB, SOCS1, STOX2, NPTXR, RASSF4, SCAMP4, C14orf132, TTLL4, MAVS, MAPK3, DLK1, COG7, TRIM44, FAM107A, ORAI3, TCN2, PGAM2, GRN, FBXL7, ZMAT3, FES, CCDC191, RBMS2,
NDUFS6, MICOS10, GABARAP, CMBL, SUGCT, CYB5R3, FOXC1, MMAB, LGALS3BP, SLC30A3, SND1, ZNF581, AKR7A3, KIF1C, PGAM1P5, FAM53C, EI24, ADAT3, CHRNG, CELSR1, CDC25B, NACC1, MAPK4, PSMB6, MMS19,
LPAR5, RFX5, STAT3, ORAI1, CENPBD2P, EPDR1, TAPT1-AS1, MAT1A, PCBP1, ACO2, SH2D3A, LTC4S, DCPS, PON3, C21orf58, HOMEZ, SRPX, MCFD2, ACOT9, C2CD4D, LOC100131482, FUT6, SLC24A1, ORMDL3, TMCC3,
ALDOA, ENO1, DOK1, PRDX6, CCHCR1, MFGE8, MRPL28, ITIH3, C1QTNF6, LINC00479, FGF3, PRKD2, TMEM129, OVOL3, RFXANK, THOP1, MORN5, MAPK10, SMARCD2, SH3BGRL3, MGST3, DENND2A, SLC24A3, MRPS9, SEZ6L,
HIF3A, LOC389033, GSTP1, DNAJC4, TRAPPC1, BSCL2, KRTCAP2, DIO3OS, ILDR1, USP40, SLC35A2, CNN2, OAZ3, TIPE1, CD63, C22orf42, MAGED1, LEPROT, UBE2L3, SLX4IP, NDRG2, CLDN7, LOC339059, AEN, LAMC3,
CA13, DPAGT1, RTN3, CHRM4, C6orf89, KLC3, TEDC1, MTTP, GALK1, TRIM22, TUBB4B, HMCES, HSD3B7, HMBOX1, SPINT3, BCAP31, DIAPH1, PVR, AGTRAP, CAPN12, SLC3A2, CDK14, NAGLU, BSG, IL17RA,
EXPH5, SYT17, CST5, AHCYL1, SMOX, ATPAF1, RSPH1, AGBL5, ATP10D, PPIF, PSENEN, CASTOR1, C1orf198, VAMP1, RIMKLA, PDGFD, LOC124685, TP53INP2, TOM1L1, INPPL1, OXTR, ACTC1, INA, CNTFR, HLA-DPB2,
NME6, SNRNP70, SHFL, FBXO17, CELSR2, TUBA3D, FUT8-AS1, LAMP1, CYP11A1, KATNB1, MET, SWI5, ACER3, SERPINA10, TMBIM6, CNGA3, OR6X1, TIMM13, ZNF488, DHRS11, EDARADD, MBOAT2, FGF1, TPGS2, ZNF584,
UNC93B1, DYRK4, ZFAND3, LOC728470, XPNPEP2, ANKRD65, CDC42EP4, TBXAS1, OPLAH, ADAMTS1, NDUFS7, OR6B3, CACUL1, PIGB, GXYLT2, RASSF3, LOC643201, TRIM14, MYOG, TPI1, PCTP, C16orf95, RSPH3, SLC35A4, NEFH,
EXOC3L2, ADAMTS10, DNER, D2HGDH, SLC39A11, NES, LRP10, CD81, LOC649305, TTYH1, FTSJ3, PSME1, P2RX6P, LRAT, ERCC4, RDH10, FKBP10, SYNGR1, VPS35, PLPP3, SLC19A1, SPCS2, MTHFD1, SNRPD3, CMTM3,
PCDH7, DESI1, HGSNAT, LRRC10B, DUOXA1, COX8A, CSTB, GPRC5B, TTLL9, TPP1, TMTC1, SLC9A7, SPATA13, CRABP1, EPHA4, ABCA7, FYN, CBR1, RUNX1-IT1, KIF26B, GOLM1, PPL, SNCAIP, CHRD, DHCR7,
ZC4H2, NAXE, AKR7L, NDUFAF1, KDELR1, SNTB1

Gene set: SP in dorsolateral prefrontal cortex
